microRNA set: RP11-983P16.4
Species: Homo sapiens
Database: miEAA, NPInter precursor

microRNAs (2):
hsa-mir-150, hsa-mir-29c
